iModulon: NRZ iModulon
Species: Escherichia coli K-12 MG1655
Database: iModulonDB, dataset precise1k
Regulator: OmpR
Function: Nitrate reduction under microaerobic condition; aerobic to anaerobic transition
Category: Uncharacterized
Overlap with the known regulon: precision 83%, recall 15%
Method: independent component analysis of an RNA expression compendium
Expression variance explained: 0.47%

Member genes:
- narV (b1465): nitrate reductase Z subunit gamma [Energy production and conversion]
- narW (b1466): NarW, putative private chaperone for NarZ nitrate reductase subunit [Energy production and conversion]
- narY (b1467): nitrate reductase Z subunit beta [Energy production and conversion]
- narZ (b1468): nitrate reductase Z subunit alpha [Energy production and conversion]
- narU (b1469): nitrate/nitrite transporter NarU [Inorganic ion transport and metabolism]
- ymdF (b4518): conserved protein YmdF
